microRNA set: negative regulation of apoptotic process
Species: Homo sapiens
Database: miEAA, miRPathDB GO Biological process mature

microRNAs (98):
hsa-miR-133a-3p, hsa-miR-205-5p, hsa-miR-491-5p, hsa-miR-30a-3p, hsa-miR-181c-5p, hsa-miR-218-5p, hsa-miR-195-5p, hsa-miR-145-5p, hsa-miR-200a-5p, hsa-miR-451a, hsa-miR-152-3p, hsa-miR-23a-3p, hsa-miR-518c-3p, hsa-miR-497-5p, hsa-miR-487b-3p, hsa-miR-26a-5p, hsa-miR-9-5p, hsa-miR-126-3p, hsa-miR-182-5p, hsa-miR-124-3p, hsa-miR-199a-3p, hsa-miR-625-3p, hsa-miR-138-5p, hsa-miR-185-5p, hsa-miR-149-5p,
hsa-miR-376c-3p, hsa-miR-125a-5p, hsa-miR-3605-5p, hsa-miR-191-5p, hsa-miR-30a-5p, hsa-miR-222-3p, hsa-miR-6740-5p, hsa-miR-5003-5p, hsa-miR-3175, hsa-miR-429, hsa-miR-127-3p, hsa-miR-133a-5p, hsa-miR-4720-3p, hsa-miR-744-5p, hsa-miR-27a-3p, hsa-miR-181a-5p, hsa-miR-155-5p, hsa-miR-148a-3p, hsa-miR-27b-3p, hsa-miR-29c-3p, hsa-miR-106a-5p, hsa-miR-33b-5p, hsa-miR-200a-3p, hsa-miR-203a-3p, hsa-miR-543,
hsa-miR-15a-5p, hsa-miR-495-3p, hsa-miR-125b-5p, hsa-miR-128-3p, hsa-miR-221-3p, hsa-miR-503-3p, hsa-miR-34a-5p, hsa-miR-15b-5p, hsa-miR-214-3p, hsa-miR-101-3p, hsa-miR-181b-5p, hsa-miR-29a-3p, hsa-miR-23b-3p, hsa-let-7c-5p, hsa-miR-146a-5p, hsa-let-7c-3p, hsa-miR-16-5p, hsa-miR-139-5p, hsa-miR-17-5p, hsa-miR-29b-3p, hsa-miR-663a, hsa-miR-378a-3p, hsa-miR-1469, hsa-miR-708-5p, hsa-miR-200b-3p,
hsa-let-7a-5p, hsa-miR-33a-5p, hsa-miR-183-5p, hsa-miR-22-3p, hsa-miR-200c-3p, hsa-miR-30e-3p, hsa-miR-133b, hsa-miR-143-3p, hsa-miR-98-5p, hsa-miR-1-3p, hsa-miR-21-5p, hsa-miR-141-3p, hsa-miR-223-3p, hsa-miR-1181, hsa-miR-206, hsa-miR-199a-5p, hsa-miR-31-5p, hsa-miR-34a-3p, hsa-miR-135a-5p, hsa-miR-92a-1-5p, hsa-miR-153-3p, hsa-miR-212-3p, hsa-miR-96-5p
